GO term: glucuronosyltransferase activity
Species: Xenopus tropicalis
Database: Gene Ontology annotations
Description: Catalysis of the reaction: glucuronate acceptor + UDP-alpha-D-glucuronate = acceptor beta-D-glucuronoside + H+ + UDP.
Identifier: GO:0015020
Parent terms: is a UDP-glycosyltransferase activity; is a hexosyltransferase activity
Child terms with annotated genes: galactosylgalactosylxylosylprotein 3-beta-glucuronosyltransferase activity (4); N-acetylglucosaminyl-proteoglycan 4-beta-glucuronosyltransferase activity (1)
Aspect: molecular function
Evidence codes: IBA biological aspect of ancestor; IEA electronic annotation

Genes annotated directly (3):
- large1 (LARGE xylosyl- and glucuronyltransferase 1): enables, IBA
- large2 (LARGE xylosyl- and glucuronyltransferase 2): enables, IBA
- LOC100488328: enables, IBA

Genes annotated directly: enables, IEA; IBA (6):
LOC100488176 b4gat1 LOC100497037 ugt3a2 LOC100497193 ugt2a1

Genes annotated directly: enables, IEA (6):
LOC116406461, ugt1a6, LOC101731695, ext2, ugt1a1, ugt3a1

Further genes annotated to more specific terms (5):
- ext1 (exostosin glycosyltransferase 1)
- b3gat2 (beta-1,3-glucuronyltransferase 2)
- b3gat1l (beta-1,3-glucuronyltransferase 1 like)
- b3gat3 (beta-1,3-glucuronyltransferase 3)
- b3gat1 (beta-1,3-glucuronyltransferase 1)
